Gene set: Human bocavirus VP2 (gene: VP2)
Species: Homo sapiens
Database: Enrichr library Virus-Host PPI P-HIPSTer 2020
Set type: human proteins that interact, or are predicted to interact, with a virus or viral protein
Resource: http://phipster.org/

Genes (14):
- AP2A1 (adaptor related protein complex 2 subunit alpha 1)
- BRCA1 (BRCA1 DNA repair associated)
- FN1 (fibronectin 1)
- GRB2 (growth factor receptor bound protein 2)
- NPM1 (nucleophosmin 1)
- SFN (stratifin)
- SRC (SRC proto-oncogene, non-receptor tyrosine kinase)
- STAT1 (signal transducer and activator of transcription 1)
- YWHAB (tyrosine 3-monooxygenase/tryptophan 5-monooxygenase activation protein beta)
- YWHAE (tyrosine 3-monooxygenase/tryptophan 5-monooxygenase activation protein epsilon)
- YWHAG (tyrosine 3-monooxygenase/tryptophan 5-monooxygenase activation protein gamma)
- YWHAH (tyrosine 3-monooxygenase/tryptophan 5-monooxygenase activation protein eta)
- YWHAQ (tyrosine 3-monooxygenase/tryptophan 5-monooxygenase activation protein theta)
- YWHAZ (tyrosine 3-monooxygenase/tryptophan 5-monooxygenase activation protein zeta)
